# integrin alpha11-beta1 complex

Organism: Canis lupus familiaris
Source: Gene Ontology annotations
Aspect: cellular component
Evidence codes: IBA biological aspect of ancestor; IEA electronic annotation

An integrin complex that comprises one alpha11 subunit and one beta1 subunit.

Genes annotated directly (1):
- ITGA11 (integrin subunit alpha 11): part of, IBA; IEA

Identifier: GO:0034681
Synonyms: alpha11-beta1 integrin complex
Parent terms: is a integrin complex
